Organism: Bos taurus
Source: Gene Ontology annotations
Aspect: biological process
Evidence codes: IEA electronic annotation

Genes annotated directly: involved in, IEA (13):
- INTS13 (integrator complex subunit 13)
- EAF2 (ELL associated factor 2)
- INTS15 (integrator complex subunit 15)
- INTS3 (integrator complex subunit 3)
- ZMYND11 (zinc finger MYND-type containing 11)
- INTS1 (integrator complex subunit 1)
- INTS14 (integrator complex subunit 14)
- PPP2CA (protein phosphatase 2 catalytic subunit alpha)
- INTS11 (integrator complex subunit 11)
- WDR43 (WD repeat domain 43)
- INTS4 (integrator complex subunit 4)
- INTS6 (integrator complex subunit 6)
- INTS7 (integrator complex subunit 7)

Further genes annotated to more specific terms (25):
- AFF1
- BTBD18 (BTB domain containing 18)
- CCNT1 (cyclin T1)
- CDC73 (cell division cycle 73)
- CDK12 (cyclin dependent kinase 12)
- CDK13 (cyclin dependent kinase 13)
- CDK9 (cyclin dependent kinase 9)
- ELL
- ELL3
- G3X796
- GTF2F1 (general transcription factor IIF subunit 1)
- HEXIM1 (HEXIM P-TEFb complex subunit 1)
- LDB1 (LIM domain binding 1)
- NELFA (negative elongation factor complex member A)
- NELFB (negative elongation factor complex member B)
- NELFCD (negative elongation factor complex member C/D)
- NELFE (negative elongation factor complex member E)
- PPP1CA (protein phosphatase 1 catalytic subunit alpha)
- PWWP2A (PWWP domain containing 2A)
- RECQL5 (RecQ like helicase 5)
- RNF168 (ring finger protein 168)
- RNF8 (ring finger protein 8)
- SUPT5H (SPT5 homolog, DSIF elongation factor subunit)
- TOX4 (TOX high mobility group box family member 4)
- ZMYND8 (zinc finger MYND-type containing 8)

GO term: regulation of transcription elongation by RNA polymerase II
Any process that modulates the frequency, rate or extent of transcription elongation, the extension of an RNA molecule after transcription initiation and promoter clearance by the addition of ribonucleotides, catalyzed by RNA polymerase II.
Identifier: GO:0034243
Synonyms: regulation of RNA elongation from RNA polymerase II promoter; regulation of transcription elongation from RNA polymerase II promoter
Parent terms: is a regulation of DNA-templated transcription elongation
Regulates: regulates transcription elongation by RNA polymerase II
Child terms with annotated genes: positive regulation of transcription elongation by RNA polymerase II (17); negative regulation of transcription elongation by RNA polymerase II (9)
